cytoplasmic translational initiation
Danio rerio, Gene Ontology annotations

The process preceding formation of the peptide bond between the first two amino acids of a protein in the cytoplasm. This includes the formation of a complex of the ribosome, mRNA or circRNA, and an initiation complex that contains the first aminoacyl-tRNA.

Identifier: GO:0002183
Parent terms: is a translational initiation; part of cytoplasmic translation
Child terms with annotated genes: formation of translation preinitiation complex (1); formation of cytoplasmic translation initiation complex (15); translation reinitiation (3); cap-dependent translational initiation (1)
Aspect: biological process
Evidence codes: IBA biological aspect of ancestor; IEA electronic annotation; ISS sequence or structural similarity

Genes annotated directly (5):
- eif2s3 (eukaryotic translation initiation factor 2 subunit gamma): involved in, ISS PMID:31836389
- eif3m (eukaryotic translation initiation factor 3, subunit M): involved in, IBA; IEA
- eif2b4 (eukaryotic translation initiation factor 2B subunit delta): involved in, IBA
- eif3i (eukaryotic translation initiation factor 3, subunit I): involved in, IBA; IEA
- eif4a2 (eukaryotic translation initiation factor 4A2): involved in, IBA

Genes annotated directly: involved in, IEA (14):
- eif3jb (eukaryotic translation initiation factor 3, subunit Jb)
- eif3f (eukaryotic translation initiation factor 3, subunit F)
- denr (density regulated re-initiation and release factor)
- eif3hb (eukaryotic translation initiation factor 3, subunit H, b)
- eif3k (eukaryotic translation initiation factor 3, subunit K)
- eif3ea (eukaryotic translation initiation factor 3, subunit E, a)
- eif3g (eukaryotic translation initiation factor 3, subunit G)
- eif3a (eukaryotic translation initiation factor 3 subunit A)
- eif3c (eukaryotic translation initiation factor 3, subunit C)
- eif3ba (eukaryotic translation initiation factor 3, subunit Ba)
- eif3eb (eukaryotic translation initiation factor 3, subunit E, b)
- eif3ha (eukaryotic translation initiation factor 3, subunit H, a)
- eif3d (eukaryotic translation initiation factor 3, subunit D)
- eif3l (eukaryotic translation initiation factor 3 subunit L)

Further genes annotated to more specific terms (1):
mcts1
